Organism: Homo sapiens
Source: Enrichr library Rummagene kinases
Set type: gene sets mined from supplementary tables of open-access papers
Resource: https://rummagene.com/

Genes (34):
CDK12, CDKN1A, CIC, CREBBP, CRKL, CSF1R, CTCF, CTNNB1, CYLD, DDR2, DICER1, DIS3, DNMT1, DNMT3A, E2F3, EGFR, EP300, EPHA3, EPHA5, EPHB1, ERBB2, ERBB3, ERBB4, ERCC2, ERCC5,
ERG, ESR1, ETV1, EZH2, FAS, FAT1, FAT4, SMAD2, TENT5C

Set: PMC9936149-Table 1.docx-5-CHEK2 CHEK2
Study: PMC9936149
